Transcription factor: KDM2B (lysine demethylase 2B)
Species: Homo sapiens
Database: ChEA3, GTEx co-expression library
Content: the 300 genes whose expression follows the factor's most closely across GTEx samples

Co-expressed genes (300):
TET3, CDCA4, RCC2, TP73, ZNF296, CHD8, MREG, LIG1, TEC, EXPH5, TCF20, ZNF675, TNFRSF18, TOP6BL, AFTPH, BCL2L10, HLA-DQB2, CCNF, MTMR1, VPS33B, PROSER1, JARID2, EZH2, RMI2, FAM110A,
TCHP, STARD5, CENPP, ZNF726, GCSAM, IPPK, SAPCD1, KLC3, ATAD5, ELL3, SDR42E1, GJB3, ZNF750, RPS6KB2, BNIPL, GM2A, REEP4, CDC42BPG, DEGS2, SACK1C, SERPINB5, TINCR, KLHL18, DGKA, PKP1,
FOXN1, TUFT1, RASGRP1, ADGRF4, SGPP2, KCNK7, SDR9C7, KRT80, DDB2, RDH12, CCDC137, TCF19, TMEM154, NECTIN4, CTNNBIP1, DAPP1, TLCD3A, CERS3, SBSN, TFAP2A, HR, FANCG, TGM5, TMPRSS13, DSC3,
EPHX3, JMJD7, TONSL, CARD14, RNF227, BICD2, KLK7, SLC35F2, SPPL3, NOD2, TRIM29, TREX1, ABCA12, NIPAL4, MTA2, PERP, EFNA3, ZBTB33, WNT10A, ACER1, RAB38, CCDC120, DLK2, DMKN, RORA-AS1,
PGLYRP3, POU2F3, EFNA4, JUP, IL20RB, RAPGEFL1, HS3ST6, PTBP3, GJB5, PHLDB3, PARD6G, SLC39A2, SAMD10, PMAIP1, CAPNS2, CASP2, ADGRF2P, ZNF430, NKPD1, POF1B, ALOXE3, TP63, PGAP2, SH3BP1, LGALS7,
INCENP, LY6G6C, CAMSAP3, N4BP3, ARF6, BPIFC, CYP4F22, NVL, ANKRD35, THEM5, OTULIN, DSG1, ELOVL4, EDDM13, LINC00640, SACK1B, ALOX12B, PLCH2, PKP3, IFFO2, LIPM, MCM4, DGUOK-AS1, GJB4, COL17A1,
ETV3, DSP, WFDC5, HCP5, KLK5, KRTDAP, PGLYRP4, AMMECR1, LTB4R2, SERPINA12, XKR6, TMEM254, MPZL3, BLMH, IRF5, SACK1G, MAPK6, METTL8, CNOT9, IL36RN, TNFRSF13C, NUP210, NFE2L3, PLEKHN1, ZNF57,
HELLS, SERPINB7, SDC1, TUT7, KRT10, LYPD3, HDAC3, KLRF2, LRBA, PLA2G4E, GATA3, GPR87, CEP72, CD1A, ZNF273, RAD18, TMEM45A, LYPD5, KRT1, BARD1, MMS19, UNC93A, PLA2G4F, TP53, C2CD4D,
HPS4, NFKBIE, SF3B3, TDP1, AADACL2, BLNK, ZFP64, MGME1, HOPX, TOPBP1, IRF6, CASP14, EPHB3, ALDH3B2, LIPK, DSC1, RDH13, SPTSSB, NAT10, TMEM79, TFAP2C, EVPL, CLEC2A, MCM2, CD82,
XKRX, ATP7A, LGALSL, PRR14L, REL, RHEB, NELFA, MALT1, TMEM230, GAN, IKZF2, LINS1, LINC02247, MAP3K1, P2RY10, CDT1, GLTP, ATAD2B, NIPAL1, FBXO46, GTF3C2, VAV3, N4BP1, LYPD6B, SULT2B1,
SYTL1, AATBC, RNF39, RFWD3, BCL11A, POLD1, VANGL2, SART3, DCAF15, HMGCR, CWH43, FBL, TNFSF9, LINC02560, CDHR1, WNT7B, RRM2, PLA2G4B, IKZF3, MARK2, RNF44, ZBED4, LAD1, LINC01805, EED,
RHOV, DEGS1, SPATS2, ETV7, SLC46A2, ZC3H12D, HNRNPL, CDSN, POU2F2, FBXW7, RARG, PSAPL1, GID8, NCCRP1, TFAP4, KLK11, CENPM, PTK2B, CRYBG1, SLC12A9-AS1, XCR1, DLX3, P2RY11, GRHL1, PAX5
